# embryonic/larval Ilp7 neuron

Organism: Drosophila melanogaster
Source: Alliance of Genome Resources curated wild-type expression

Ilp7 neuron of the embryo or larva. These are found in the abdominal neuromeres of the ventral nerve cord. By third instar stage, there are two lateral Ilp7 neurons in each of abdominal (A) neuromeres 1-4, a dorsal pair in A1, and two posterior neurons in each of neuromeres A6-A9.

Genes expressed here (1):
- Ilp7 (Insulin-like peptide 7): (third instar larval stage, in situ reporter) PMID:28604684

Further genes annotated to more specific terms (5):
- HGTX (HGTX)
- Abd-B (Abdominal B)
- odd (odd skipped)
- fkh (fork head)
- abd-A (abdominal A)

Identifier: FBbt:00047230
Parent terms: is a Ilp7 neuron; is a larval neurosecretory neuron; is a larval peptidergic neuron
Child terms with annotated genes: larval dMP2 Ilp7 neuron (6)
